Organism: Homo sapiens
Source: Harmonizome dataset DISEASES Text-mining Gene-Disease Association Evidence Scores
Set type: disease
Association: gene-disease associations from automated text-mining of biomedical literature
Measurement: association by text-mining

Genes (9):
- PTF1A (pancreas associated transcription factor 1a)
- WNT1 (Wnt family member 1)
- CALB2 (calbindin 2)
- MUC2 (mucin 2, oligomeric mucus/gel-forming)
- PGR (progesterone receptor)
- EZH2 (enhancer of zeste 2 polycomb repressive complex 2 subunit)
- MUC1 (mucin 1, cell surface associated)
- KRT7 (keratin 7)
- HRAS (HRas proto-oncogene, GTPase)

Gene list: pancreatic mucinous cystadenoma
